# ameboidal-type cell migration

Organism: Homo sapiens
Source: miEAA, miRPathDB GO Biological process mature

microRNAs (65):
hsa-miR-1-3p, hsa-miR-101-3p, hsa-miR-105-5p, hsa-miR-124-3p, hsa-miR-125a-5p, hsa-miR-125b-1-3p, hsa-miR-126-3p, hsa-miR-128-1-5p, hsa-miR-128-2-5p, hsa-miR-128-3p, hsa-miR-130a-3p, hsa-miR-132-3p, hsa-miR-133a-5p, hsa-miR-133b, hsa-miR-135a-5p, hsa-miR-135b-5p, hsa-miR-138-5p, hsa-miR-140-5p, hsa-miR-144-3p, hsa-miR-145-5p, hsa-miR-146a-5p, hsa-miR-1471, hsa-miR-148a-3p, hsa-miR-152-3p, hsa-miR-153-3p,
hsa-miR-155-3p, hsa-miR-155-5p, hsa-miR-181a-5p, hsa-miR-185-5p, hsa-miR-199a-3p, hsa-miR-199a-5p, hsa-miR-19a-3p, hsa-miR-200b-3p, hsa-miR-200c-3p, hsa-miR-203a-3p, hsa-miR-205-5p, hsa-miR-206, hsa-miR-21-5p, hsa-miR-218-5p, hsa-miR-22-3p, hsa-miR-221-3p, hsa-miR-223-3p, hsa-miR-27a-3p, hsa-miR-27b-3p, hsa-miR-296-5p, hsa-miR-29a-3p, hsa-miR-29b-1-5p, hsa-miR-29b-3p, hsa-miR-31-3p, hsa-miR-31-5p,
hsa-miR-33a-5p, hsa-miR-33b-5p, hsa-miR-34a-5p, hsa-miR-3610, hsa-miR-3690, hsa-miR-422a, hsa-miR-429, hsa-miR-4691-5p, hsa-miR-497-5p, hsa-miR-518a-5p, hsa-miR-543, hsa-miR-625-3p, hsa-miR-6792-3p, hsa-miR-9-5p, hsa-miR-92a-2-5p
